Organism: Homo sapiens
Source: miEAA, miRTarBase mature

microRNAs (8):
- hsa-miR-124-3p
- hsa-miR-1296-5p
- hsa-miR-155-5p
- hsa-miR-15a-5p
- hsa-miR-15b-5p
- hsa-miR-16-5p
- hsa-miR-195-5p
- hsa-miR-98-5p

microRNA set: TIMM13
